Organism: Rattus norvegicus
Source: Gene Ontology annotations
Aspect: biological process
Evidence codes: IEA electronic annotation; ISO sequence orthology; ISS sequence or structural similarity

Genes annotated directly (1):
- Grik2 (glutamate ionotropic receptor kainate type subunit 2): involved in, ISS; IEA; ISO

GO term: detection of cold stimulus involved in thermoception
The series of events in which a cold stimulus is received and converted into a molecular signal as part of thermoception.
Identifier: GO:0120169
Synonyms: sensory detection of cold stimulus during thermoception; sensory transduction of cold stimulus during thermoception; thermoception, sensory detection of cold stimulus; thermoception, sensory transduction of cold stimulus
Parent terms: is a detection of temperature stimulus involved in thermoception; part of sensory perception of cold stimulus
